GO term: poly(U)-specific exoribonuclease activity, producing 3' uridine cyclic phosphate ends
Species: Aspergillus nidulans FGSC A4
Database: Gene Ontology annotations
Description: Catalysis of the reaction: a 3'-end uridylyl-uridine-RNA = a 3'-end 2',3'-cyclophospho-uridine-RNA + uridine.
Identifier: GO:1990838
Parent terms: is a 3'-5'-RNA exonuclease activity
Aspect: molecular function
Evidence codes: IBA biological aspect of ancestor

Genes annotated directly (1):
- ANIA_01508 (HVSL domain-containing protein): enables, IBA
